Gene list: Delayed eruption of primary teeth
Species: Homo sapiens
Database: Enrichr library DisGeNET
Set type: genes associated with a disease
Resource: https://www.disgenet.org

Genes (12):
- CTSK (cathepsin K)
- DEAF1 (DEAF1 transcription factor)
- EDNRA (endothelin receptor type A)
- ERCC6 (ERCC excision repair 6, chromatin remodeling factor)
- ERCC8 (ERCC excision repair 8, CSA ubiquitin ligase complex subunit)
- FGF10 (fibroblast growth factor 10)
- FGFR2 (fibroblast growth factor receptor 2)
- FGFR3 (fibroblast growth factor receptor 3)
- FLII (FLII actin remodeling protein)
- IQSEC2 (IQ motif and Sec7 domain ArfGEF 2)
- RAI1 (retinoic acid induced 1)
- RUNX2 (RUNX family transcription factor 2)
